# basal ganglia calcification, idiopathic, 1

Organism: Homo sapiens
Source: GenCC gene-disease validity submissions

Genes (1):
- SLC20A2 (solute carrier family 20 member 2): strong (autosomal dominant, Genomics England PanelApp); strong (autosomal dominant, Labcorp Genetics (formerly Invitae)) PMID:20301594 PMID:23334463; strong (autosomal dominant, PanelApp Australia) PMID:22327515 PMID:23334463

Identifier: MONDO:0024538
